# SFPQ (splicing factor proline and glutamine rich)

Organism: Homo sapiens
Source: ChIP-Atlas target genes
Method: ChIP-seq peaks within 1 kb of the transcription start site, averaged over public experiments; at most 1,000 genes are listed

Genes ranked by mean peak score (1000):
MTRNR2L2, MTRNR2L8, SPATC1L, RGPD2, RGPD1, ADARB1, SLC25A25, NAIF1, WDR74, POLDIP3, NPAS4, HNRNPA2B1, CBX3, C12orf57, SLC39A10, MTRNR2L9, EPC2, SNX16, GPR137, SIRT4, SEPTIN7, SP2, BAD, EIF4G2, NUDT3,
IQSEC3, DHX8, DDX17, CLUL1, XKR7, SRSF7, ACTB, ANKRD36B, RAB5B, SRSF1, RTEL1, STX16, HEXIM1, ANKRD36, ATG16L1, FUS, RET, ZBTB4, POLR2A, DDX5, H4C12, NLK, RPS29, CCNL1, ALDH18A1,
H4C11, AHCY, DAGLA, STRBP, HNRNPH1, SNRPE, GSK3B, CLTC, HEMK2, HTR5A, CIC, H4C15, H4C14, FBXO24, EPHB3, DNM2, HNRNPL, SEC11A, LRCH4, MRPL40, HIRA, ASNSD1, ASDURF, HAO2, NME1-NME2,
NME1, APOB, FLOT1, SETD5, CCR7, H3-3B, SLC3A2, SNX18, GARS1, PSMD6, NSG2, COX16, USP32, SPATA20, IARS1, VTA1, NMBR, USP42, RFX1, ERLIN2, ALG10, KANSL3, FAM220A, CCDC83, DCAF7,
GBA1, RAB5IF, ZC3H6, ZNF843, TRIP4, SF3A3, RAD23A, CYCS, MAP4K5, ATL1, HECTD1, WDTC1, NUF2, ANKRD39, RPL31, MAF1, ITGB5, RNF187, BMS1, ZNF687, CALM1, MTF2, PABPC1, OSBP, DNAJC9,
RPS7, KAT7, IGFBP3, FRA10AC1, SMG8, IMP3, H4C3, USPL1, HMGB1, FITM2, COMTD1, EIF2AK3, FNTB, S100A13, CSMD3, CHTOP, MED23, ATP5F1B, HOXA5, IPO4, PRIM2, ALG10B, ZNF248, CLK1, ZNFX1,
GTF2H2C_2, YARS2, GRIN2A, SLC24A1, INTS14, NXF1, H2BC18, RABGGTA, IDI1, H3C3, MRPL38, DPY19L4, EEF1A1, PSMF1, DRG2, CCDC88A, GTF2H2C, PDGFRA, CSTF1, AURKA, TOB2, NDUFS3, KBTBD4, SLC44A1, TCTN3,
RPL32, DDX18, SP1, METTL9, GATAD1, H1-4, UBE2Z, RAB37, NHLRC1, RHBDD2, MYNN, UTP3, TOM1, NUDCD2, HMMR, SIK2, VPS28, H3C2, H3C13, APPBP2, GZF1, TOM1L2, PTPN2, GRM4, SCAND1,
RSF1, AAMDC, WASF2, KPNB1, MRPS23, MC5R, SNX17, PTK6, EIF2B4, CATSPERG, TRIM33, PBLD, HNRNPH3, HNRNPC, RPS20, H2BC4, RAE1, H2AC6, BASP1, SLC35F5, LPIN3, HEXB, TM2D3, PABPN1, PRMT2,
SRSF3, DCP1A, PEX3, ADAT2, SSBP1, PDIA6, DDX19A, TACO1, H1-2, CDK12, NOL7, PARP2, PCBP2, H2AC21, H2AC20, CIMIP5, ARFGEF2, HNRNPA1, CBX5, LRRC59, ZBTB37, TRIM37, STC2, ZC3H10, GPRC5B,
RPS3, CPLX2, ZNF148, RPS3A, H2AZ2, PARL, NRL, HARBI1, ATG13, STIP1, GTF2H2, PEX2, MRO, GATA2, H4C2, SLC12A9, TSLIG3C, SAYSD1, POLR3B, SGF29, DDX42, CCDC47, MTIF2, SOS1, RGPD8,
RGPD5, PRICKLE4, FRS3, SDHAF3, CEP15, GTF2A1, SCAF11, RPL22L1, MAPKAPK3, CCAR2, TAF6, CNPY4, DRC3, FAM227B, DTWD1, AMZ2, ATXN2L, H4C1, DECR1, ANKHD1-EIF4EBP3, ANKHD1, FBRS, RAD51AP1, FERRY3, PTPN4,
WDR5B, DCAF11, GABARAP, AHCYL1, STAG1, BNIP1, UTP23, BCAS2, SERP1, POTEH, EIF2A, DICER1, PGBD2, TRMT61B, C18orf32, BCAS1, WDR11, ABCC6, ILF3, PPARD, LRRC37A3, TIGD1, HBP1, EIF4E2, MYCN,
H2BC5, CIPC, PAFAH2, DUSP13B, ZNF185, SEMA3C, GGNBP2, THNSL1, ARRDC3, RPS16, AGO2, INO80C, ZNF384, ATP5MC2, TUBA1B, PMS1, ORMDL1, SRSF2, MFSD11, ANGEL1, CALM2, TMEM60, PHTF2, RPL27, BPTF,
EIF4A3, HUS1, PLCB1, FAM228B, OLFM1, MRPL53, H4C8, GMFB, IL4I1, RPL13A, SF3B6, GTF3C3, PRKAR1A, YTHDC1, TOP3B, RGPD6, PPP1CB, TATDN1, NDUFB9, H2BC21, EPHA4, NOL11, EIF2S2, RBBP5, H3C1,
SFT2D3, MRPL39, ENSA, UCHL5, RO60, LENG8, PREPL, CAMKMT, CTNNB1, MARCHF7, TFRC, FAM53C, CDC25C, MRPL21, KAT5, IGHMBP2, NSFL1C, ADPGK, LDAH, ZNF3, DNAAF2, GINS1, CDK5RAP1, RPL10A, SPTSSB,
SRSF5, DNAJA3, ABCA5, HIRIP3, SNAP47, JMJD4, CPSF1, CHD8, SLF2, CDC73, RPL37, POLG2, IMPDH2, AP4E1, NUFIP2, CBLN2, TUBD1, RPS6KB1, LANCL2, RRN3, PRRG2, NOSIP, MORF4L1, DAB1, DCLRE1B,
AP4B1, PRMT9, UBB, SSNA1, ANAPC2, SNRPB2, LFNG, MARCHF6, DYNLL2, CELSR3, XBP1, SURF6, MRPL44, CDK11A, H4C5, POLR1F, H2AX, NDUFAF5, ESF1, LOC100287896, LIPT2, UBA52, MEGF10, KDM8, PSMD7,
MIS18BP1, SEC61G, EXOSC9, AURKAIP1, MAT2A, UCP2, MSMO1, PCNA, SNX10, ARL6IP1, OXCT1, MAN2C1, B9D1, NFKBIA, NFE2L1, PIK3R3, IFT38, POLR2J3, CAP2, DDX1, FBXO31, COMMD1, CCT4, SPRTN, RBM25,
PRDX1, EXOC8, PPP1R3D, MFF, FAM217B, KDM1A, EPHB1, TRIM28, MPHOSPH10, MCEE, ZSWIM3, NABP1, ACOT8, GDI2, TAMM41, TOR1AIP1, SECISBP2, WBP1L, SLC38A2, RBM14-RBM4, RBM14, LRBA, SLX1B, SLX1A, BOLA2,
CCDC59, STT3B, HNRNPD, POLR2C, NUP214, GID8, DIDO1, PAAF1, COA4, PEX39, L2HGDH, DMAC2L, RANBP2, RND3, DHPS, TTI2, INTS12, GSTCD, POLR3E, EIF2D, TOB1, MORF4L2, ARIH1, COPS7B, FOSL2,
ANKAR, NPM1, CHD1L, RBM12, PUM2, CPNE1, SRGAP2B, ID1, RUMY4, RUMY3, MMADHC, MSL2, TRIB1, DIABLO, CACYBP, NCOA3, EIF1, PPM1J, AP3S2, NFAM1, YWHAZ, SNRPD1, RBM4B, ENOSF1, OXSM,
NGLY1, GTF2IRD2B, MEMO1, SIKE1, PPP1R15B, PIP5K1A, COA6, ARL8B, TMEM222, ZCCHC3, CD8A, TRMT2A, SMG1, RANBP1, ZNF668, ZNF646, SCFD1, COL1A1, CEP120, GMCL1, AP5S1, TSEN15, MANF, TUBA1C, TRAPPC4,
RPS25, ITPR1, ZZEF1, NDUFA12, DHRS13, CYB5D2, ICE2, CZIB, POLE4, MRPS18C, HSPE1-MOB4, HSPE1, HSPD1, HELQ, NUP62, NOTCH2NLA, ATF5, ABCA3, ZNF165, MDP1, RPL38, RAD52, GNAL, TLCD1, PPM1D,
RNF6, C17orf58, WDR89, PRMT5, ATP5F1E, ABCC10, UFL1, MDM4, C19orf48P, PMS2, AIMP2, E2F6, TSFM, JMJD1C, EXOSC6, KAT6B, COPS8, BOLA2-SMG1P6, ASCC1, ANAPC16, PDF, NAGK, MTMR4, GTPBP10, NEURL2,
MITD1, CTSA, CITED2, XRCC5, PNPLA8, DNMT3A, DNAJB4, PRR7, ANKRD36C, NOP58, DPP8, KRR1, PAIP1, KMT2E, ETS2, NUDT15, FAM149B1, ECD, FAM151B, VMP1, PTRH2, DMAP1, H2BC11, H2AC11, ALKBH2,
DZIP3, CIP2A, SRSF6, EEF1AKMT1, CCNI, TRIM25, STAT3, RAB5A, EFHB, WDR36, SUPT7L, SLC4A1AP, RPL14, ELMO2, FBXO11, ZNF219, VCPKMT, HNRNPA3, BRD2, DENR, CYTH2, ACHE, NFIB, LSM5, KIAA0586,
COMMD2, PDCD6, TMED7-TICAM2, TMED7, EVI5L, PLEKHM3, SEC14L1, G3BP1, DAGLB, BARHL1, SF3B4, RASA1, HNRNPA0, SLC12A2, SNRPC, ENTPD6, VSTM2B, UQCRB, VEGFA, H3C7, ZPBP, OMA1, COQ8A, UBE2Q1, LUC7L3,
HEATR5A, TEPSIN, NDUFAF8, GREB1, EIF4A1, OXA1L, MRPL48, ERCC6L2, SEMA3B, RHOB, BRAP, ACAD10, FBXO22, ARRDC2, RPL5, PUS10, PEX13, BCLAF1, ZNHIT2, TSKU, CDC50A, COX18, HBS1L, TRMO, NRG1,
H3C4, RABIF, TINF2, MAPK1IP1L, FUT8, CGGBP1, SGK1, RPL13, EBAG9, LAMP1, H1-3, ITFG2, EID2B, ADRM1, TEX14, RAD51C, FRYL, PPP6R1, CHGB, MKS1, MIR3667HG, DHX40, H4C4, PTDSS1, MTERF3,
NDUFC2-KCTD14, NDUFC2, PPIP5K2, GIN1, MTRNR2L10, NFKBIL1, FOS, ATP6V1G2, PPIL1, THBS1, ERLEC1, ASB3, ZNF778, LRRC58, NGDN, CEMIP2, TANK, TTPAL, PRRC2B, TAOK2, PRPF3, LYPLAL1, BRMS1L, BLOC1S4, CMSS1,
DAD1, TIGD6, SELENOT, HMGXB3, FBH1, ANKRD16, PPIA, PET117, MMAA, MCM7, KAT14, AP4M1, ALDOA, ACTR3, ZNF34, CUTC, COX15, H3C8, ESCO1, STX18, H3C10, TEFM, RUNX1, PSMD3, PRPF40A,
ARL6IP6, KMT2D, COX20, CLU, C17orf75, TOP1, EFHC1, PCNX4, DGAT1, DDX46, FAM133B, USP36, TSGA10, TAFA2, C2orf15, FIGLA, ACBD4, RTF2, LAMTOR5, TXN2, TBC1D22A, SLC35E2A, RPLP1, PPP4R3B, ZFAND1,
FBXO34, SRGAP2, PPP1R8, RUMY1, AJUBA, USF2, MEPCE, MAVS, RHBDD1, SLC45A4, DSTYK, STK11IP, SHOC1, IST1, RPS26, NUDCD3, DUS1L, WDR33, TMEM179B, SYTL2, SRGAP1, FANCA, APMAP, MRPL1, RCC1,
NFE2L2, TRAPPC3, RRP9, PNRC1, PARP3, MTOR, DCAF8, TBL3, H1-5, ADNP, VIRMA, SMARCE1, HEATR6, FAM131A, ZBTB40, TAB1, P4HA1, NUCLEOLIN, CCZ1B, DYNLT2, POLR2J, IDH3B, ERMARD, EIF2S1, ATP6V1D,
UGP2, KIF27, NUP107, IREB2, C19orf53, ARL14EP, HNRNPUL1, RPL12, LRSAM1, ZNF425, ZNF398, TARS3, DRC8, EPC1, PCK2, ISOC2, CDH23, RC3H2, PUF60, TUBGCP3, RPS14, PRMT6, MBD4, IFT122, PAXBP1,
OTUD7B, NOTCH2NLC, TIMM22, MTERF1, RIOK2, RNF43, ITGB3BP, IQCH, EFCAB7, AARS2, AAGAB, TMA16, SLC30A6, BRIP1, ANO10, ABHD5, HEXA, KPNA4, TOMM40, HNRNPDL, ENOPH1, ZNF143, SYVN1, APTX, AP1G1,
MYC, TUT1, SFSWAP, MDM2, SPSB3, SDR39U1, ANKRD26, NDUFS7, ZNF18, SP3, SAR1B, TMEM170A, ALKBH7, PLS1, CFAP418, PHLDA1, MAL2, SEC13, NUCKS1, TNFRSF6B, C1orf53, MRPL12, H2AC19, H2AC18, CFAP410,
RPS5, H2BC8, H2AC8, EDC4, UBQLN1, ASF1A, H4C16, H2BC12, H2AC12, SCRN2, SUPT3H, DHRS4L2, OPA1, DUS2, DDX28, RBMX, EIF4A2, ZNF654, TTC9C, SLC39A6, HNRNPUL2, MAK16, ZSWIM7, TTC19, SRRM2,
RNF139, NFYC, NECAP2, SNRPD3, MLST8, GUCD1, TMEM101, RPL3, PARK7, KLHL20, INTS2, SMARCD2, PYGB, LCMT2, MAPDA, PIGW, MYO19, SAE1, PYROXD1, MRPL36, EFHD1, KICS2, ID2, HINT3, UBR4
